microRNA set: regulation of heart rate by cardiac conduction (GO:0086091)
Species: Rattus norvegicus
Database: miEAA, GO Annotations indirect mature

microRNAs (4):
- rno-miR-16-5p
- rno-miR-31a-5p
- rno-miR-7a-5p
- rno-miR-1-3p
